Set: GOBP_REGULATION_OF_CALCIUM_ION_IMPORT
Species: Homo sapiens
Database: MSigDB 2026.2.Hs, GO biological process
Description: regulation of calcium ion import
Exact source: GO:0090279

Members (44):
- CCL3 (C-C motif chemokine ligand 3)
- PPP3R1 (protein phosphatase 3 regulatory subunit B, alpha)
- FYN (FYN proto-oncogene, Src family tyrosine kinase)
- PDGFRB (platelet derived growth factor receptor beta)
- CCL2 (C-C motif chemokine ligand 2)
- EPPIN (epididymal peptidase inhibitor)
- TRPV2 (transient receptor potential cation channel subfamily V member 2)
- MIR34A (microRNA 34a)
- TRPV3 (transient receptor potential cation channel subfamily V member 3)
- STC1 (stanniocalcin 1)
- PLPP4 (phospholipid phosphatase 4)
- PPP3CC (protein phosphatase 3 catalytic subunit gamma)
- MS4A1 (membrane spanning 4-domains A1)
- PRNP (prion protein (Kanno blood group))
- PPP3CA (protein phosphatase 3 catalytic subunit alpha)
- CXCL12 (C-X-C motif chemokine ligand 12)
- HOMER1 (homer scaffold protein 1)
- GRM6 (glutamate metabotropic receptor 6)
- PKD2 (polycystin 2, transient receptor potential cation channel)
- GCG (glucagon)
- CAV3 (caveolin 3)
- CTNNB1 (catenin beta 1)
- PLN (phospholamban)
- P2RX1 (purinergic receptor P2X 1)
- MIR208B (microRNA 208b)
- PPP3CB (protein phosphatase 3 catalytic subunit beta)
- HES1 (hes family bHLH transcription factor 1)
- FCRL3 (Fc receptor like 3)
- KCNN4 (potassium calcium-activated channel subfamily N member 4)
- PDGFB (platelet derived growth factor subunit B)
- LGALS3 (galectin 3)
- MIR200C (microRNA 200c)
- MIR208A (microRNA 208a)
- UCN (urocortin)
- SLC30A1 (solute carrier family 30 member 1)
- P2RX5 (purinergic receptor P2X 5)
- ISL1 (ISL LIM homeobox 1)
- WNK3 (WNK lysine deficient protein kinase 3)
- SEMG1 (semenogelin 1)
- PPP3R2 (protein phosphatase 3 regulatory subunit B, beta)
- EGF (epidermal growth factor)
- SLN (sarcolipin)
- AKAP5 (A-kinase anchoring protein 5)
- CASR (calcium sensing receptor)
